Relations of Homo sapiens TP53TG5 in curated interaction databases, through Pathway Commons

TP53TG5 interacts with APP (BioGRID) [PMID 21244100, 21832049]; DCAF1 (IntAct/BioGRID) [PMID 28514442, 33961781]; FNTA (BioGRID) [PMID 33961781]; FNTB (IntAct/BioGRID) [PMID 28514442, 33961781]; GRN (IntAct) [PMID 32814053]; HNF4A (BIND) [PMID 14988562]; PHKA1 (BioGRID) [PMID 33961781]; PSME3 (IntAct/BioGRID) [PMID 28514442, 33961781]; PSME3IP1 (IntAct/BioGRID) [PMID 28514442, 33961781].